increased T-helper cell number
Mus musculus, Mouse Genome Informatics, Mammalian Phenotype annotations of single-gene genotypes

increase in the number of an effector T cell that provides help in the form of secreted cytokines to other immune cells

Identifier: MP:0013763
Synonyms: increased helper T cell number; increased helper T lymphocyte number; increased helper T-cell number; increased helper T-lymphocyte number
Parent terms: is a increased T cell number; is a abnormal T-helper cell number
Child terms with annotated genes: increased T-helper 1 cell number (17); increased T-helper 2 cell number (12); increased T follicular helper cell number (7); increased T-helper 17 cell number (14)

Genes whose perturbation gives this phenotype (10):
- Duoxa2 (dual oxidase maturation factor 2): Duoxa2<tm1b(KOMP)Wtsi>/Duoxa2<tm1b(KOMP)Wtsi>
- Mpp1 (membrane protein, palmitoylated): Mpp1<em1(IMPC)Ccpcz>/Mpp1<em1(IMPC)Ccpcz>
- Pip4k2c (phosphatidylinositol-5-phosphate 4-kinase, type II, gamma): Pip4k2c<tm1b(KOMP)Wtsi>/Pip4k2c<tm1b(KOMP)Wtsi> PMID:27313209
- Col10a1 (collagen, type X, alpha 1): Col10a1<tm1Ksec>/Col10a1<tm1Ksec> PMID:22692895
- Pstpip1 (proline-serine-threonine phosphatase-interacting protein 1): Pstpip1<em1(IMPC)Ccpcz>/Pstpip1<em1(IMPC)Ccpcz>
- Card11 (caspase recruitment domain family, member 11): Card11<em1(IMPC)Ccpcz>/Card11<em1(IMPC)Ccpcz>
- Psmb11 (proteasome (prosome, macropain) subunit, beta type, 11): Psmb11<em1(IMPC)Ccpcz>/Psmb11<em1(IMPC)Ccpcz>
- Dcaf15 (DDB1 and CUL4 associated factor 15): Dcaf15<tm1a(EUCOMM)Hmgu>/Dcaf15<tm1a(EUCOMM)Hmgu>
- Klhl6 (kelch-like 6): Klhl6<em1(IMPC)Ccpcz>/Klhl6<em1(IMPC)Ccpcz>
- Clock (clock circadian regulator): Clock<em1(IMPC)Ccpcz>/Clock<em1(IMPC)Ccpcz>

Further genes annotated to more specific terms (45):
- Ackr4 (atypical chemokine receptor 4)
- Adcyap1 (adenylate cyclase activating polypeptide 1)
- Apoe (apolipoprotein E)
- B2m (beta-2 microglobulin)
- Bsg (basigin)
- Dusp14 (dual specificity phosphatase 14)
- Entpd7 (ectonucleoside triphosphate diphosphohydrolase 7)
- Id3 (inhibitor of DNA binding 3)
- Ier3 (immediate early response 3)
- Il13ra1 (interleukin 13 receptor, alpha 1)
- Il17b (interleukin 17B)
- Il17ra (interleukin 17 receptor A)
- Il2 (interleukin 2)
- Il9r (interleukin 9 receptor)
- Irf1 (interferon regulatory factor 1)
- Itgb2 (integrin beta 2)
- Lat (linker for activation of T cells)
- Lgals9 (lectin, galactose binding, soluble 9)
- Mbd2 (methyl-CpG binding domain protein 2)
- Mir155 (microRNA 155)
- Mirc33
- Mmp9 (matrix metallopeptidase 9)
- Ndfip1 (Nedd4 family interacting protein 1)
- Nfil3 (nuclear factor, interleukin 3, regulated)
- Nlrp3 (NLR family, pyrin domain containing 3)
- Nup210 (nucleoporin 210)
- Pdcd1 (programmed cell death 1)
- Pnp (purine-nucleoside phosphorylase)
- Polb (polymerase (DNA directed), beta)
- Ptpn13 (protein tyrosine phosphatase, non-receptor type 13)
- Rc3h1 (RING CCCH (C3H) domains 1)
- Reg3g (regenerating islet-derived 3 gamma)
- Rinl (Ras and Rab interactor-like)
- Scarf1 (scavenger receptor class F, member 1)
- Siglech (sialic acid binding Ig-like lectin H)
- Tap1 (transporter 1, ATP-binding cassette, sub-family B (MDR/TAP))
- Tbx21 (T-box 21)
- Tgfb1 (transforming growth factor, beta 1)
- Tlr7 (toll-like receptor 7)
- Tnfsf12 (tumor necrosis factor (ligand) superfamily, member 12)
- Tnip1 (TNFAIP3 interacting protein 1)
- Unc93b1 (unc-93 homolog B1, TLR signaling regulator)
- Vsig4 (V-set and immunoglobulin domain containing 4)
- Vtcn1 (V-set domain containing T cell activation inhibitor 1)
- Zc3h12d (zinc finger CCCH type containing 12D)
